NPFFR1 (Homo sapiens): relations recorded in curated interaction databases

NPFFR1 interacts with ATP1A3 (IntAct) [PMID 32814053]; NPFF (HPRD) [PMID 11024015]; PECAM1 (IntAct) [PMID 32814053]; TCP11 (IntAct/BioGRID) [PMID 32296183].